# ATPIF1

Organism: Homo sapiens
Source: miEAA, miRTarBase mature

microRNAs (2):
hsa-miR-324-3p, hsa-miR-615-3p
